ZIM (AT4G24470)
Arabidopsis thaliana, AGRIS AtRegNet

Confirmed direct targets, PMID 25533953 (1):
- PHB (Homeobox-leucine zipper family protein / lipid-binding START domain-containing protein)
